Disease: hemangioblastoma
Species: Homo sapiens
Database: Alliance of Genome Resources disease annotations
Description: A benign tumor of the nervous system that may occur sporadically or in association with VON HIPPEL-LINDAU DISEASE. It accounts for approximately 2% of intracranial tumors, arising most frequently in the cerebellar hemispheres and vermis. Histologically, the tumors are composed of multiple capillary and sinusoidal channels lined with endothelial cells and clusters of lipid-laden pseudoxanthoma cells. Usually solitary, these tumors can be multiple and may also occur in the brain stem, spinal cord, retina, and supratentorial compartment. Cerebellar hemangioblastomas usually present in the third decade with INTRACRANIAL HYPERTENSION, and ataxia. (From DeVita et al., Cancer: Principles and Practice of Oncology, 5th ed, pp2071-2)
Identifier: DOID:5241
Synonyms: capillary hemangioblastoma; hemangioblastomas; Multiple Hemangioblastoma; multiple hemangioblastomas
Parent terms: is a hemangioma; is a capillary hemangioma
Child terms with annotated genes: von Hippel-Lindau disease (6)
Evidence codes: IEP expression pattern

Associated genes (4):
- NOTCH4 (notch receptor 4): marker, IEP PMID:27388534
- CXCR4 (C-X-C motif chemokine receptor 4): marker, IEP PMID:27388534
- HEY1 (hes related family bHLH transcription factor with YRPW motif 1): marker, IEP PMID:27388534
- DLL4 (delta like canonical Notch ligand 4): marker, IEP PMID:27388534

Further genes annotated to more specific terms (6):
- MMP3 (matrix metallopeptidase 3)
- VHLL (VHL like)
- VHL (von Hippel-Lindau tumor suppressor)
- EPAS1 (endothelial PAS domain protein 1)
- SLC18A1 (solute carrier family 18 member A1)
- CCND1 (cyclin D1)
